telomeric DNA binding (GO:0042162)
Mus musculus, miEAA, GO Annotations indirect mature

microRNAs (68):
mmu-let-7b-5p mmu-miR-1195 mmu-miR-1224-5p mmu-miR-124-3p mmu-miR-129-1-3p mmu-miR-129-2-3p mmu-miR-129-5p mmu-miR-136-5p mmu-miR-145a-5p mmu-miR-149-5p mmu-miR-15a-5p mmu-miR-15b-5p mmu-miR-16-5p mmu-miR-188-5p mmu-miR-1907 mmu-miR-1933-5p mmu-miR-1956 mmu-miR-195a-5p mmu-miR-223-3p mmu-miR-24-3p mmu-miR-291a-3p mmu-miR-294-3p mmu-miR-295-3p mmu-miR-297a-5p mmu-miR-302a-3p
mmu-miR-302b-3p mmu-miR-302d-3p mmu-miR-3058-5p mmu-miR-3059-5p mmu-miR-3060-3p mmu-miR-3063-3p mmu-miR-3073a-5p mmu-miR-3082-5p mmu-miR-3087-3p mmu-miR-3089-5p mmu-miR-3102-3p mmu-miR-3108-5p mmu-miR-322-5p mmu-miR-324-3p mmu-miR-329-3p mmu-miR-338-3p mmu-miR-343 mmu-miR-3470b mmu-miR-362-3p mmu-miR-377-3p mmu-miR-466d-5p mmu-miR-466i-3p mmu-miR-466i-5p mmu-miR-466k mmu-miR-466l-5p
mmu-miR-470-5p mmu-miR-497a-5p mmu-miR-499-5p mmu-miR-503-5p mmu-miR-5120 mmu-miR-5124a mmu-miR-665-3p mmu-miR-667-3p mmu-miR-668-3p mmu-miR-679-5p mmu-miR-686 mmu-miR-692 mmu-miR-706 mmu-miR-709 mmu-miR-759 mmu-miR-7b-5p mmu-miR-804 mmu-miR-881-3p
